19455257-TableS9
Homo sapiens, Harmonizome dataset GeneSigDB Published Gene Signatures

Study: PMID:19455257
Link: http://genesigdb.org/genesigdb/signaturedetail.jsp?signatureId=19455257-TableS9
Set type: PubMedID
Association: gene-PubMedID associations by PubMedID of publication reporting gene signature
Measurement: association by data aggregation

Genes (44):
AHI1, ANK3, ARGLU1, BRWD1, BTNL9, CCDC14, CCNG2, CDK7, CDKN1A, CDKN2C, CDKN3, CIITA, CXCL1, CYP1B1, DMTF1, DNAJB9, EBF1, ELOA, ETV5, FAM107B, GAS1, H1-2, HIF1A, HS2ST1, HSPA8,
IER5, IL6, IRF2, KLF13, MAF, MANF, MAP2K6, MMP11, MZF1, NEK2, PLK2, RFC4, SGK1, STAT5B, STK17A, STK17B, TSC22D1, TTC17, UBR7
